GO term: RNA 5'-cap (guanine-N7)-methylation
Species: Schizosaccharomyces pombe
Database: Gene Ontology annotations
Description: The process whereby a guanine in 5-cap is methylated at the N7 position of guanine.
Identifier: GO:0106005
Parent terms: is a RNA (guanine-N7)-methylation; part of 7-methylguanosine RNA capping
Aspect: biological process
Evidence codes: IEA electronic annotation

Genes annotated directly (1):
- pcm1 (mRNA 5'-cap (guanine-N7-)-methyltransferase Pcm1): involved in, IEA
